chondroitin sulfate proteoglycan biosynthetic process (GO:0050650)
Rattus norvegicus, miEAA, GO Annotations indirect mature

microRNAs (3):
- rno-miR-206-3p
- rno-miR-1-3p
- rno-miR-320-3p
